Organism: Mus musculus
Source: miEAA, GO Annotations indirect mature

microRNAs (12):
- mmu-miR-122-5p
- mmu-miR-3082-5p
- mmu-miR-3097-3p
- mmu-miR-320-3p
- mmu-miR-3473d
- mmu-miR-370-3p
- mmu-miR-503-5p
- mmu-miR-5046
- mmu-miR-509-5p
- mmu-miR-664-3p
- mmu-miR-674-5p
- mmu-miR-717

microRNA set: oxidoreductase activity, acting on paired donors, with incorporation or reduction of molecular oxygen, reduced flavin or flavoprotein as one donor, and incorporation of one atom of oxygen (GO:0016712)
